Organism: Homo sapiens
Source: Harmonizome dataset GO Biological Process Annotations 2025
Set type: biological process
Association: gene-biological process associations from curated gene annotations
Measurement: association by literature curation

Genes (11):
- INS (insulin)
- TERF2 (telomeric repeat binding factor 2)
- TERT (telomerase reverse transcriptase)
- ESR1 (estrogen receptor 1)
- GCH1 (GTP cyclohydrolase 1)
- SCARB1 (scavenger receptor class B member 1)
- S100A1 (S100 calcium binding protein A1)
- HIF1A (hypoxia inducible factor 1 subunit alpha)
- NUS1 (NUS1 dehydrodolichyl diphosphate synthase subunit)
- DHFR (dihydrofolate reductase)
- NPRL3 (NPR3 like, GATOR1 complex subunit)

Gene list: positive regulation of nitric-oxide synthase activity
Any process that activates or increases the activity of the enzyme nitric-oxide synthase. (Gene Ontology, GO_0051000)
Link: http://amigo.geneontology.org/amigo/term/GO:0051000
